Organism: Arabidopsis thaliana
Source: Gene Ontology annotations
Aspect: biological process
Evidence codes: IBA biological aspect of ancestor

Genes annotated directly: involved in, IBA (9):
- AT3G03160 (B-cell receptor-associated-like protein)
- AT3G07190 (B-cell receptor-associated protein 31-like protein)
- AT3G17780 (B-cell receptor-associated-like protein)
- AT3G20450 (B-cell receptor-associated protein 31-like protein)
- AT5G17190 (B-cell receptor-associated-like protein)
- AT5G48660 (B-cell receptor-associated protein 31-like protein)
- AtCDC48B (ATPase, AAA-type, CDC48 protein)
- AtCDC48C (ATPase, AAA-type, CDC48 protein)
- CDC48 (cell division cycle 48)

GO term: retrograde protein transport, ER to cytosol
The directed movement of unfolded or misfolded proteins from the endoplasmic reticulum to the cytosol through the translocon.
Identifier: GO:0030970
Synonyms: protein dislocation from ER; protein retrotranslocation, ER to cytosol; retrograde protein transport, endoplasmic reticulum to cytosol
Parent terms: is a protein transport; part of ERAD pathway
